Organism: Homo sapiens
Source: Enrichr library DisGeNET
Set type: genes associated with a disease
Resource: https://www.disgenet.org

Genes (43):
ACTA1, ADSS1, ANO5, BAG3, CAPN3, CAV3, CNBP, CRYAB, DAG1, DES, DMD, DMPK, DNAJB6, DNM2, DUX4, DYSF, FHL1, FKRP, FLNC, GNE, HSPB1, HSPB8, KLHL9, LDB3, MATR3,
MYH7, MYOT, NEB, OBSCN, PSMG3, RYR1, SGCA, SGCB, SGCD, SGCG, SQSTM1, TCAP, TIA1, TPM2, TRIM32, TTN, VCP, ZMPSTE24

Gene set: Distal Muscular Dystrophies
